# Acute-On-Chronic Liver Failure

Organism: Homo sapiens
Source: DisGeNET, all sources
Class: Disease or Syndrome

Score 0.1 to 0.3 (4):
HMGB1, TLR4, ALB, BMAL2

Score below 0.1, mostly text-mined (136):
IL6, TNF, F2, IL17A, CRP, CSF3, GPT, CXCL8, CD163, IL23A, MIR122, AFP, BCL2, CD34, GTF2H1, HGF, IFNG, IL1A, IL1B, IL1RN, CXCR1, IL10, CXCL10, LCN2, SQSTM1,
MFN2, KHDRBS1, NUP62, FGF21, IL22, DCTN4, KCTD9, IL23R, AFM, APEX1, AVP, BCHE, OPN1SW, BNIP3, CASP1, CD247, CCR6, CSF2, CST3, CYP2B6, DEFB1, E2F1, EZH2, MTOR, GLA,
GLUL, NR3C1, GSTP1, HIF1A, HINT1, HLA-DRB1, ID1, IFI16, IL2, CXCR2, IL18, KLRC1, KRT18, LAMC2, MMP9, MRC1, PIK3CA, PIK3CB, PIK3CD, PIK3CG, PLG, RARRES2, RORA, CCL4, CXCL12,
SHBG, SLC10A1, SPP1, SPRR2A, SSRP1, TEAD1, TLR2, TLR3, TRAF6, VWF, TFPI2, CDR3, H4C9, H4C1, H4C4, H4C6, H4C12, H4C11, H4C3, H4C8, H4C2, H4C5, H4C13, H4C14, TNFRSF6B,
SELENBP1, RGN, NMI, MSC, ATG5, GTF2A1L, STON1, KLRK1, IL37, FOXP3, LEF1, GOLM1, GDE1, IL17D, CCHCR1, MYDGF, ACKR3, SEMA6A, HAMP, IL21, SAMSN1, FSD1, FSD1L, HAVCR2, IL33,
APOA5, H4C16, IL27, STON1-GTF2A1L, MIR146A, MIR328, MIR374A, H4C15, MIR542, KLRC4-KLRK1, HIF1A-AS1

UMLS: C3850141
